Organism: Homo sapiens
Source: Probes & Drugs

Targets (8):
- CYP2E1 (cytochrome P450 family 2 subfamily E member 1): biochemical pActivity 5.16
- CYP2A6 (cytochrome P450 family 2 subfamily A member 6): biochemical pActivity 6.52; cellular pActivity 7.0
- CYP2A5: biochemical pActivity 6.52
- CYP3A4 (cytochrome P450 family 3 subfamily A member 4): biochemical pActivity 5.52
- CYP2C9 (cytochrome P450 family 2 subfamily C member 9): biochemical pActivity 4.03
- CYP2D6 (cytochrome P450 family 2 subfamily D member 6 (gene/pseudogene)): biochemical pActivity 4.03
- CYP2C19 (cytochrome P450 family 2 subfamily C member 19): biochemical pActivity 4.7
- CYP2B6 (cytochrome P450 family 2 subfamily B member 6): biochemical pActivity 5.41

Compound: PD180882
